Notch signaling pathway
Homo sapiens, Harmonizome dataset GO Biological Process Annotations 2023

A series of molecular signals initiated by the binding of an extracellular ligand to the receptor Notch on the surface of a target cell, and ending with regulation of a downstream cellular process, e.g. transcription. (Gene Ontology, GO_0007219)

Link: http://amigo.geneontology.org/amigo/term/GO_0007219
Set type: biological process
Association: gene-biological process associations from curated gene annotations
Measurement: association by literature curation

Genes (41):
ADAM10, ADAM17, APH1A, APH1B, ASCL1, BMP2, CFAP58, CRTC1, DLL1, DLL3, DLL4, DTX1, DTX2, DTX4, GALNT11, GMDS, HES1, HES5, HEY1, HEY2, HEYL, HOXD3, JAG1, JAG2, MAML1,
MAML3, MIB1, NLE1, NOTCH1, NOTCH2, NOTCH3, NOTCH4, NRARP, POFUT1, RBPJ, SNAI1, SNAI2, SORBS2, SUSD5, TRAF7, ZNF423
